GO term: copper ion export
Species: Pseudomonas aeruginosa PAO1
Database: Gene Ontology annotations
Description: The directed movement of copper ions out of a cell or organelle.
Identifier: GO:0060003
Synonyms: copper export
Parent terms: is a copper ion transmembrane transport
Aspect: biological process
Evidence codes: IBA biological aspect of ancestor

Genes annotated directly (1):
- czcB (resistance-nodulation-cell division (RND) divalent metal cation efflux membrane fusion protein CzcB): involved in, IBA
